Organism: Homo sapiens
Source: Harmonizome dataset COMPARTMENTS Text-mining Protein Localization Evidence Scores
Set type: cellular component
Association: protein-cellular component associations from automated text-mining of biomedical literature
Measurement: association by text-mining

Genes (7):
- GRB2 (growth factor receptor bound protein 2)
- CBL (Cbl proto-oncogene)
- MAZ (MYC associated zinc finger protein)
- FCGR1A (Fc gamma receptor Ia)
- CRKL (CRK like proto-oncogene, adaptor protein)
- LCP2 (lymphocyte cytosolic protein 2)
- ERBB2 (erb-b2 receptor tyrosine kinase 2)

Set: grb2-shc complex
A protein complex that contains Grb2 and the adaptor protein Shc, and is involved in linking epidermal growth factor receptor (EGFR) activation to the p21-Ras pathway. (Gene Ontology, GO_0070437)
